# spen

Organism: Danio rerio
Source: FishEnrichr library GO Biological Process 2018
Set type: genes annotated to a Gene Ontology biological process

Genes (33):
- cwc15 (CWC15 spliceosome associated protein)
- eftud2 (elongation factor Tu GTP binding domain containing 2)
- gpkow (G-patch domain and KOW motifs)
- LOC101883902 (heterogeneous nuclear ribonucleoprotein A1-like 3)
- lsm3 (LSM3 homolog, U6 small nuclear RNA and mRNA degradation associated)
- lsm5 (LSM5 homolog, U6 small nuclear RNA and mRNA degradation associated)
- lsm6 (LSM6 homolog, U6 small nuclear RNA and mRNA degradation associated)
- lsm8 (LSM8 homolog, U6 small nuclear RNA associated)
- mettl14 (methyltransferase 14, N6-adenosine-methyltransferase non-catalytic subunit)
- ncbp2 (nuclear cap binding protein subunit 2)
- nono (non-POU domain containing, octamer-binding)
- nudt21 (nudix hydrolase 21)
- plrg1 (pleiotropic regulator 1)
- prpf31 (PRP31 pre-mRNA processing factor 31 homolog (yeast))
- rbm38 (RNA binding motif protein 38)
- rbm41 (RNA binding motif protein 41)
- rbpms2a (RNA binding protein, mRNA processing factor 2a)
- rbpms2b (RNA binding protein, mRNA processing factor 2b)
- rngtt (RNA guanylyltransferase and 5'-phosphatase)
- rnpc3 (RNA-binding region (RNP1, RRM) containing 3)
- sf3a3 (splicing factor 3a, subunit 3)
- sf3b2 (splicing factor 3b, subunit 2)
- sf3b3 (splicing factor 3b, subunit 3)
- sf3b5 (splicing factor 3b, subunit 5)
- sf3b6 (splicing factor 3b, subunit 6)
- snapc3 (small nuclear RNA activating complex, polypeptide 3)
- snrnp200 (small nuclear ribonucleoprotein 200 (U5))
- snu13a (SNU13 homolog, small nuclear ribonucleoprotein a (U4/U6.U5))
- snu13b (SNU13 homolog, small nuclear ribonucleoprotein b (U4/U6.U5))
- tnpo3 (transportin 3)
- ubl5 (ubiquitin like protein 5)
- xab2 (XPA binding protein 2)
- zrsr2 (zinc finger (CCCH type), RNA-binding motif and serine/arginine rich 2)
